# Charcot-Marie-Tooth disease type 1C

Organism: Mus musculus
Source: Rat Genome Database disease ontology annotations
Evidence codes: IAGP association of genotype and phenotype; ISO sequence orthology

A Charcot-Marie-Tooth disease type 1 that has material basis in heterozygous mutation in the LITAF gene on chromosome 16p13.

Genes annotated directly (1):
- Litaf (LPS-induced TN factor): IAGP from MouseDO; ISO from CTD; ISO from OMIM; 1 more

Identifier: DOID:0110151
Synonyms: Charcot-Marie-Tooth disease, demyelinating, type 1C; CHARCOT-MARIE-TOOTH DISEASE, TYPE IC; Charcot-Marie-Tooth neuropathy, type 1C; CMT1C; CMT, slow nerve conduction type C; hereditary motor and sensory neuropathy type 1C
Parent terms: is a Charcot-Marie-Tooth disease type 1; is a autosomal dominant disease
